Organism: Sus scrofa
Source: Gene Ontology annotations
Aspect: biological process
Evidence codes: IEA electronic annotation

Genes annotated directly (1):
- SIRT5 (sirtuin 5): involved in, IEA

Further genes annotated to more specific terms (14):
BMP2, ADCK2, PRL, EGR1, F1RTW1, BGLAP, GGCX, DGKQ, CREB1, FANCD2OS, BMP6, PPTC7, CLCN2, H6PD

GO term: regulation of ketone biosynthetic process
Any process that modulates the frequency, rate or extent of the chemical reactions and pathways resulting in the formation of a ketone, carried out by individual cells.
Identifier: GO:0010566
Parent terms: is a regulation of biosynthetic process; is a regulation of ketone metabolic process; is a regulation of small molecule metabolic process
Regulates: regulates ketone biosynthetic process
Child terms with annotated genes: regulation of ubiquinone biosynthetic process (2); regulation of aldosterone biosynthetic process (4); regulation of cortisol biosynthetic process (4); regulation of progesterone biosynthetic process (3); regulation of testosterone biosynthetic process (4)
